Hemeralopia congenital essential
Homo sapiens, Enrichr library Rare Diseases AutoRIF Gene Lists

Set type: genes associated with a disease
Resource: https://amp.pharm.mssm.edu/geneshot/

Genes (79):
ABCA4, ACY1, ADA, AGA, AIPL1, BMP4, CA11, CA2, CABP1, CABP4, CACNA1F, CARS1, CAV1, CDH23, CEP290, CFP, CLRN1, CNGA3, CNGB3, COIL, CRB1, CRB2, CRB3, CRX, DTL,
ERG, FLNA, GFAP, GRK1, GRM5, GRM6, GUCA1A, GUCY2D, HDAC6, IDH2, KCNV2, KY, LAMB2, LRAT, MBTPS2, MLN, MPDZ, MPP4, MSC, MYH9, NODAL, NUB1, NYX, PALS1, PCDH15,
PCK2, PDZD7, PFKL, PGC, PNKP, PRPS1, PSMD3, RDH12, REN, RHO, RIMS1, RPE, RPE65, RPGR, RPGRIP1, RS1, SLC4A11, STAR, SYNJ1, TRPM1, TUBG1, UBC, USH1C, USH1G, USH2A,
VIT, WDR62, WHRN, WNT11
